Organism: Danio rerio
Source: FishEnrichr library GO Biological Process GeneRIF Predicted zscore
Set type: genes predicted for the term from their co-expression with genes already linked to it

Genes (94):
actl6a, ajuba, alcamb, apela, arf1, arf5, aurka, ccnd1, ccne1, cdc25b, cdh1, cdk2, cdt1, cenpw, cnot8, ctcf, ctnna1, ddx27, ddx39ab, dhfr, dkc1, dld, dtl, dvl2, eif4ebp3l,
elavl1a, ephb4b, esco2, etv4, ezh2, fbl, fgfr1a, foxh1, gar1, gdf3, gpc4, gsc, gspt1l, hcfc1a, hdac1, hells, id1, lbr, mapk14a, metap2b, mych, ncapd2, ncaph, nolc1, nucleolin,
panx1a, pard6gb, pcna, pes1, pip5k1aa, plrg1, pou5f3, prim1, prpf8, racgap1, rad21a, rarab, rbpja, ror2, ruvbl1, ruvbl2, ryk, sae1, sall4, selenoh, slc16a1b, slc43a1a, smad5, smarca4a, smo,
smyd5, snai1a, snu13b, sox11b, sox19a, sox3, ssrp1a, tbx16, tdgf1, tnpo2a, tor1, tp53, ttk, uhrf1, utp25, vangl2, wls, yap1, ybx1

Gene set: activation of JUN kinase activity (GO:0007257)
